# regulation of microtubule cytoskeleton organization

Organism: Rattus norvegicus
Source: Gene Ontology annotations
Aspect: biological process
Evidence codes: IBA biological aspect of ancestor; IDA direct assay; IEA electronic annotation; IMP mutant phenotype; ISO sequence orthology; ISS sequence or structural similarity

Any process that modulates the frequency, rate or extent of the formation, arrangement of constituent parts, or disassembly of cytoskeletal structures comprising microtubules and their associated proteins.

Genes annotated directly (15):
- Atat1 (alpha tubulin acetyltransferase 1): involved in, IEA
- Wnt3a (Wnt family member 3A): acts upstream of or within, ISO
- Tppp (tubulin polymerization promoting protein): involved in, ISS; IEA; ISO
- Taok1 (TAO kinase 1): involved in, IMP PMID:18216281
- Cep70 (centrosomal protein 70): involved in, IEA
- Gsk3a (glycogen synthase kinase 3 alpha): involved in, IBA
- Gsk3b (glycogen synthase kinase 3 beta): involved in, IMP (occurs in axon; occurs in hippocampal neuron) PMID:18268107; IBA
- Kif18a (kinesin family member 18A): acts upstream of or within, ISO
- Agrn (agrin): involved in, IDA PMID:17870250
- Mid1 (midline 1): involved in, IBA
- Ift54 (intraflagellar transport 54): involved in, ISS; IBA; IEA; ISO
- Map6 (microtubule-associated protein 6): involved in, IMP PMID:28521134; IBA
- Hdac6 (histone deacetylase 6): involved in, IMP PMID:24464872; IEA
- Mark2 (microtubule affinity regulating kinase 2): involved in, IDA (regulates intermediate filament cytoskeleton organization) PMID:10542369; ISO
- Bicd1 (BICD cargo adaptor 1): involved in, IBA; ISO

Genes annotated directly: involved in, ISS; ISO (4):
Epha3 Rock1 Efna5 Fam107a

Genes annotated directly: involved in, ISO (11):
- Bicd2 (BICD cargo adaptor 2)
- Cdk2ap2 (cyclin-dependent kinase 2 associated protein 2)
- Cdk5r1 (cyclin-dependent kinase 5 regulatory subunit 1)
- Cyld (CYLD lysine 63 deubiquitinase)
- Dixdc1 (DIX domain containing 1)
- Mapt (microtubule-associated protein tau)
- Patj (PATJ, crumbs cell polarity complex component)
- Prkaa2 (protein kinase AMP-activated catalytic subunit alpha 2)
- Prkaca (protein kinase cAMP-activated catalytic subunit alpha)
- Rhoa (ras homolog family member A)
- Snca (synuclein alpha)

Genes annotated directly: involved in, IEA; ISO (4):
- Pafah1b1 (platelet-activating factor acetylhydrolase 1b, regulatory subunit 1)
- Trim36 (tripartite motif-containing 36)
- Camsap3 (calmodulin regulated spectrin-associated protein family, member 3)
- Prkaa1 (protein kinase AMP-activated catalytic subunit alpha 1)

Further genes annotated to more specific terms (142):
AABR07031491.2, Abl1, Akap9, Ankrd53, Apc, Arhgef2, Arhgef7, Arl2, Atxn7, Aurkb, Bbof1, Bmerb1, Bora, Camsap1, Camsap2, Capzb, Cav1, Cav3, Ccdc88c, Ccsap, Cdh5, Cdk5rap2, Cdkn1b, Cep97, Chmp1a,
Chmp1b, Chmp2a, Chmp2b, Chmp3, Chmp4b, Chmp4c, Chmp5, Chmp6, Chmp7, Cib1, Ckap2, Ckap2l, Ckap5, Clasp1, Clasp2, Clip1, Clip2, Clip3, Cltc, Dctn1, Diaph3, Drg1, Dst, Dstl1, Dync1h1,
Dyrk1a, Eml2, Eml3, Eml4, Fes, Fgf13, Fkbp4, Fsd1, Gas2l1, Gas2l2, Gba2, Gda, Git1, Gnai1, Gpsm2, Hdgfl3, Hnrnpu, Hspa1a, Hspa1b, Htr1a, Inpp5j, Katnb1, Kif21a, LOC102546674, LOC102551813,
Map1a, Map1b, Map1s, Map2, Map6d1, Map9, Mapk15, Mapk8, Mapre1, Mapre2, Mapre3, Mecp2, Mid1ip1, Nat9, Nav3, Nme7, Numa1, Nup62, Ocln, Pak1, Parp3, Pde4dip, Pkd1, Plk1, Ppp2ca,
Ppp2cal1, Ppp2cb, Prune1, Psrc1, Rae1, Ripor2, Rnf4, Rps3, Rps3l1, Senp6, Sgk1, Ska1, Ska2, Ska3, Slain1, Slain2, Slc39a12, Spag5, Spast, Specc1l, Spef1, Stmn1, Stmn2, Stmn3, Stmn4,
Stmnd1, Tacc3, Tbcd, Togaram1, Tpr, Tpx2, Trim54, Trpv4, Ttbk2, Tubb3, Tubb4a, Tubb4b, Tubb5, Tubb6, Ube2m, Vps4b, Wdr47

Identifier: GO:0070507
Synonyms: regulation of microtubule cytoskeleton organisation; regulation of microtubule dynamics
Parent terms: is a regulation of microtubule-based process; is a regulation of cytoskeleton organization
Regulates: regulates microtubule cytoskeleton organization
Child terms with annotated genes: regulation of microtubule polymerization or depolymerization (112); regulation of spindle organization (44); regulation of microtubule anchoring at centrosome (1)
